autosomal recessive pyridoxine-refractory sideroblastic anemia 3
Saccharomyces cerevisiae S288C, Alliance of Genome Resources disease annotations

A sideroblastic anemia that is characterized by homozygous or compound heterozygous mutation in the GLRX5 gene on chromosome 14q32.

Identifier: DOID:0080343
Synonyms: pyridoxine-refractory sideroblastic anemia 3; SIDBA3; sideroblastic anemia-3
Parent terms: is a autosomal recessive disease; is a sideroblastic anemia
Evidence codes: IEA electronic annotation

Associated genes (1):
- GRX5 (monothiol glutaredoxin GRX5): implicated via orthology, IEA based on GLRX5 (Hsa)
